Gene list: ZIC3
Species: Mus musculus
Database: Enrichr library JASPAR PWM Mouse 2025
Set type: genes with a predicted binding motif of a transcription factor near the promoter
Resource: https://jaspar.elixir.no/

Genes (2499):
Erc2, Sardh, Lrtm2, Prob1, Scyl2, Adam17, Vsig10l, Entrep1, Lonrf2, Mrpl33, Prkdc, Tfap2c, Pole, Kctd21, Lin7b, Slc7a9, Cpox, Mageb2, Naaladl1, Klhdc9, Ephx3, OR7G2, Or4c15, Pot1a, CHRFAM7A,
Glb1l2, Kdm6b, Frem2, TCL1B, Arrdc4, Fgf17, Flvcr1, Bend7, Rpl15, ERVFRD-1, Enkd1, Gpnmb, Chga, Lats2, Etv2, Ddx51, Nrg2, Card9, Fez2, Rhbg, C2cd4d, DEFB121, Draxin, Tpsb2, CALML5,
Prickle1, Ncapg, Clec3b, Tbx15, Kpna2, Sarm1, Prkcg, Sft2d3, Prkd1, Pkd1, Zc3hav1l, Anapc13, Btc, Lrtm1, Mcub, Myo7a, Vsir, Penk, Unc93a, Itm2c, Zfp641, Aoc1, Tcta, Ifit1bl2, Lmbrd2, Lzts1,
Stkld1, Glrb, Slc27a5, Vpreb1a, Klk1, Sfxn1, Phgdh, Fbxw4, Lama5, Pomc, Ecel1, Kcnj4, Ssh2, P3h4, Nudt14, Pnpla6, Ccdc201, Slc35f3, Nav3, Hspa4l, Krtap1-4, Il17b, Xpo1, Arfgef1, Cct4,
Panx3, Pde4d, Bpnt2, Tmem42, Cebpe, Plekho2, Tesc, Gpr108, Snrpd2, Sec22c, Krt80, Ppp1r3f, Tagln3, Artn, Cd300lf, Spam1, Noa1, Ksr2, Eif4a3, Plekha2, Socs4, Abcc9, Fscb, Cmc4, Tcf19,
Bcl2l11, Ncdn, CES3, Ppp1r12a, Oaf, Aldh1l1, Nlrp4e, Ntsr1, Cfap20dc, OR5P2, VN1R4, Cd200r1, Sec22a, Acsl4, Acot1, Gjb5, Prdx5, Plcxd1, MIURF, Cfap97, Anxa6, Ufm1, Trmt6, Sdccag8, Mad1l1,
Ephb3, DYNLT1, Ier2, Cnot12, Ing3, Il11ra1, Ssh1, St6galnac3, Srd5a2, Tctn3, Rnf217, Ift56, TAS2R10, Usp50, Col12a1, Atg4a, Atp5f1d, Bmp1, Garin3, Mnx1, Ppy, Grpr, Rbsn, Mark3, Cabp1, S100g,
OR10H2, Stc2, FAM72D, Spg11, Flrt1, Kiss1r, Sync, Or4d2, Rln3, Mmaa, Tmem229a, Gorasp1, Or10a2, ADH6, Bcan, Lsmem1, Cacna2d4, Mink1, Ccdc85a, Dkk3, Tspan12, Taok3, Gatd3a, Gucy1a2, Hspa1b,
Sgk3, Jade3, Scrib, Ica1, Tsbp1, Csrnp2, Acbd3, Fn1, TNFRSF10D, Nptxr, Suds3, Aipl1, Bhlha9, Vit, Slc35e1, Or5an1, Myo3a, Rbbp4, Gsc2, Fxr2, Ccnh, Rab7, Fto, Kcne3, Polrmt,
Rnf139, Nts, Gpr68, Nfilz, Epor, Nog, Lrrc7, Serpinb6a, Pik3c2a, Cnot2, Tmem45a, Tex35, Armh3, Gpr88, Rin2, P3h2, Nras, Vav1, Oas2, SUPT20HL2, Hectd1, Bacc1, Aqp6, Nr5a1, Armcx2,
Mmp28, Bclaf3, Aif1l, Fads2, Tecr, H2ac4, Glis2, Calcoco2, Htra3, Tsr1, Kcna10, Atp13a3, Tubgcp5, Sap18, Wwc1, Trpc5os, Mbd5, ZNF233, Gabrg3, Clpsl2, Iqgap2, Eny2, Ramp2, Or10g3, Fabp3,
Cpne3, Rtl8c, Cfl2, Itpr2, Rhpn2, Mindy2, Gas2, Tekt4, Ripply1, CYP2A7, Pfdn4, Taf7l, Camk2g, Gzmb, Rhou, Ndufc1, Gpr137, Capn15, Asxl1, Usb1, Ypel3, Tle6, Mrpl36, Siglec1, Cux2,
Cd27, Pcyox1l, Shisa6, Angpt2, Dcaf10, Prokr2, Lfng, Hectd2, Gzf1, Mogat2, Grin2b, Lynx1, Tmem160, Alkbh1, Aurkaip1, Cfap161, Ccdc85b, Mgmt, Get4, Mreg, Tcn2, Fzd10, Snx27, OR8H3, Nat8,
Tinagl1, Arhgap26, Actl7b, Nkpd1, Rnpep, Crtap, Trip6, Fhdc1, Omp, Rnase13, Mplkip, Aff4, Akap1, Rassf7, Bag2, Fcho2, Kcnab1, Ace, Ptger1, SLC35G5, Spin4, Phkb, Hcar1, Fbxo30, Ncbp1,
Ccsap, Or5b3, Btbd1, Zfp128, Amhr2, Agbl1, Chlsn, Fbxw7, REG1A, Tmie, E2f1, Usp18, Zfp532, Adam32, Ncbp2as2, Prlh, Mrc2, Moxd1, Mrgprx1, Slc38a5, Ptgfrn, Trp53i11, Rft1, Degs2, Lbx1,
Spc24, Adcy6, Fancf, Fastk, Rorc, Ptcra, Ube2v1, Espn, Mx1, Ankrd33b, Cep44, Gdf11, Mlst8, Ccdc89, Nrg1, Or2ag2, Efnb3, Cdh17, Ldlrad2, Hapstr2, Exoc1l, Nr1d1, Grm4, Apbb2, Nhlrc1,
Thrb, Cct2, Pnma8a, Pigg, Pggt1b, Eif4g2, Peli1, Agrp, Ccdc40, Rhob, Metrn, Elmod1, Atg3, Slc39a7, Spdef, S1pr4, Slc39a13, Nudcd1, Spaca4, Flcn, Tspyl5, Lrp12, Gas1, Rhebl1, Fam131a,
Ttc13, Pkmyt1, Dennd4b, Mmachc, Kcnk12, Pdk3, Boll, Npbwr1, Hint2, Cuedc1, Sertm1, Trim35, Galnt18, Hrnr, CCL23, Hycc1, Mkrn2os, Napb, Rpusd1, Npas1, Dpep2, OR2AJ1, Fndc4, Dlk2, Kif5c,
Leprot, Wnt3, Sec31b, Slc44a5, Asb10, Ptpn7, Zkscan17, Supt16, Tmed3, Dguok, Fnip2, SERPINA1, Sergef, Poll, Musk, Napsa, Limd1, Ttc21a, Unc119b, Cbr1, Camk1g, Lrp2, Gpc1, Cfap99, Siglece,
Ergic1, Il10rb, Leng9, Oxct2a, Acad10, Clec2d, Sycp2, Il1rapl2, Drd5, Smchd1, Aph1b, Hspb2, Inhbb, Ngfr, Thtpa, Rps6kl1, Npas3, Or2h1, Stab1, Ctso, Trim32, Azin2, H2bc4, Kbtbd12, Cdh24,
Nr4a3, Col6a3, Zfp367, Spag7, Svs3a, Gfpt1, Tfeb, Prph2, Fbxo41, Slc5a10, Prex1, Dleu7, Zdhhc23, Ptprj, Nudt16, Cryba4, LILRB5, Pxk, Foxr2, Tff1, Lrrc8c, Meaf6, Creb3l3, Selenbp1, Fbxl19,
Pdzk1, Kmt2c, Trp73, Prune2, Zfyve28, Slc25a28, Muc6, Tex19.1, Mansc4, CES2, Tram2, Entpd1, Alk, Adrb1, Ube2b, Cavin3, Arfip2, Uap1l1, Cd79b, DEFB4B, Zbtb7b, Sun1, Elac1, Fam177a, C1qc,
Scgb3a1, Tmprss4, Smad7, Dntt, Ankrd61, Cul4a, Cfp, Lrig2, Gabarapl1, Ifi211, Smim29, Gna13, Fbn2, LOC112694756, Matn4, Zbtb46, Arl6ip1, Tarbp1, Myf6, Ubtd1, Nacc1, Pipox, Snx18, Arc, CYP4F12,
Mis18a, Wnt10a, Or8d1, Zdhhc16, Gng4, Tead1, Fbxw20, Arhgap12, Tlr5, Pdzd8, Akap6, Smarce1, Twsg1, Mpz, Habp4, Lipg, Sox14, Lmo3, Scn1a, Nrsn2, Gadd45a, Gjc2, Serping1, Rrp1b, Trim68,
Trpa1, Zbtb12, Prima1, Tsfm, Rnf19a, Arrdc2, Map3k4, Jkamp, Flt3l, Add1, Dcc, Ndufa6, Zfyve9, Gapdhs, Rassf9, Mapre2, Adss1, Lacc1, Cbx4, Ethe1, UTP14C, Xkr5, Znrf4, Serpinf1, Lhx2,
Pcnx4, Reep4, Fryl, Mia3, Axl, B4galt1, Ssr1, Pip4k2a, Pcp4, Nhlrc4, Dlgap3, Il9, Optn, Pth1r, Slc10a4, Pwp2, Sh3bp5, Kirrel2, Shh, SERPINB1, Slc35d3, Ly6e, Hfe, Rsph6a, Ap3m1,
Rfesd, Krt34, Susd2, Fbxl14, Caly, Shisal2a, Kxd1, Cdca8, Sack1e, Slc13a3, Sphkap, Tex10, Stk39, Obp2b, Tspear, Spc25, Tnfsf10, Kctd12, Ptprm, Tmem175, Porcn, Col15a1, Sgtb, Tepsin, Wdr64,
Arhgap44, Klrc1, Rnf138, Nkd1, Prr30, Fem1c, Cd209a, CTAG1B, Csk, Map4k2, Ptx4, Spint4, Sema3g, Sowahb, Sema6b, Calhm3, Zbtb8os, Rgmb, Sanbr, Stxbp1, Ank1, Sbno1, Psapl1, Casp6, Slc25a39,
OPN1MW3, Prmt8, Chrnb3, C4a, Cdhr1, Slc49a4, Rint1, Sowaha, Cyp51, Fbxl22, OR7A17, Hspb7, Togaram1, Sla2, Guca2b, Pla2r1, Mcm8, Stra8, Ano1, Laptm4b, Onecut1, St3gal2, Cavin1, Plin1, Grk2,
Rbm24, Hcrtr1, Metap2, Camkk1, Mblac2, Plekhg3, Maob, Foxs1, Slpi, Cox5b, Itga3, Crh, Ajap1, Mtmr3, Pla2g10, Il10ra, Adamts16, Slc35d2, Sgpp2, Ppcs, Fermt1, LOC107987479, Hcn4, Cdh2, Slc68a1,
ANXA8L1, Smyd1, Tfam, SLC22A9, Raet1e, Rmdn3, Atp2b1, Evi5, Gusb, Ctnna1, Ccdc9b, Tecpr2, Rnf214, Prnp, Lingo1, Eps8l3, Mgp, Trabd, Creb1, Snx8, Bicdl1, Gabpb1, Gcm2, Slc6a17, Fbxl17,
SLCO1A2, Gbp4, Pdzd2, Pcdhb5, Unc5d, Cbl, Krtap4-1, Elf4, Snx33, Peds1, Rnf26, Raver2, Ugt1a7c, Padi2, Lgr4, H2BC5, Gstm1, Dsg1a, Cmtm5, Adnp, Rprm, Arhgef39, Jakmip3, Kifc1, Col4a2,
Adrb2, Kcna5, Plxnd1, Cwc22, Pard6b, Slc16a7, Rep15, Sytl4, Cdr2, Orm2, RSPH3, Kcne5, Pccb, Nkx2-2, Nyap2, Elmo1, Gdf6, Lif, Fmnl3, Erp44, Egln3, Fam180a, Drc10, Calhm6, Myl12b,
Rplp2, Ebf3, Gak, Dync2i1, Ddx41, Atp11a, Man2c1, Hlf, Fzd5, Fbxo22, Grb2, Trim33, Birc2, Cfap73, Tmem179b, Emc3, Odaph, Sh3tc1, Tgm2, Shisa4, Wdr45b, Rnf7, H1f10, Unc13c, Nphs2,
Kcnc4, Dbh, Ndrg3, Trib3, Cfap92, Pcca, Ddi2, Apobec1, Ghr, Amer3, Coq8b, Fahd1, CLDN34, Zmat4, Dcaf5, Adam18, Pip5k1b, Als2cl, Vwa5b1, Dlg5, Pcdhb16, Tgfb1, Entpd7, Nt5c, Zfp423,
Pthlh, Spop, Arvcf, Pigq, Dsg2, Gabra2, Gimap7, Cadm2, Pdhx, Ppic, Herpud2, Tmem245, Mrpl23, Cenpb, Gadd45g, Gal3st3, Dpep3, Ddx4, Anapc10, G0s2, Kcnh8, Gk, Krt71, Septin11, ZNF724,
Srpk3, Jag2, Castor2, Fut9, Svip, Tmem54, Cxxc1, Tmem271rt, Cx3cr1, SERPINA3, B4galnt3, Get3, Wnt3a, Slc60a1, Wfdc1, Elavl2, Tlcd3b, SFTPA2, Arhgef28, Adamtsl2, Usp25, Ubtd2, Acads, Nherf2, PPP1R2B,
Slc22a16, Amfr, Lpin3, Kctd6, Ppargc1b, Rab17, Ldhd, Dennd1a, Nudt22, Ddhd1, Zar1, Higd1c, Lcn2, Abhd17a, Nrbf2, Kcnc2, Irx4, Col8a1, Ptpn20, Slc19a3, Tuba4a, Erbb4, Gpr25, Cdr2l, Bphl,
Dmpk, Dmtf1, Slc1a4, Alyref, Foxred2, Cyrib, Tmem200a, Cdcp2, Clstn3, Afg3l2, Trmu, Tmem141, Slbp, Npr1, Ear3, Tbc1d15, Tspan14, Apip, Krtap3-1, Mageb6-ps, Tstd2, Fam110a, Bsnd, Cog1, Smim32,
Prdx3, Muc20, Ldlr, Tnfrsf11b, Ankrd23, Fam3c, Fgf12, Slc13a2, Mapk4, Trim5, Cep78, Tbcc, Slc13a4, Tox3, Nexn, Fzr1, Gna14, B3galt4, Tnfrsf1a, Zfp786, Tmem200b, St8sia1, Xxylt1, Daglb, Ndufs2,
Gcdh, Fasn, Celf5, Cebpd, Trappc14, Thsd7a, Tnfrsf13b, Ophn1, Htr7, Tcf24, Gsg1l2, Khnyn, Catsper4, B4galt2, Cd74, Nxn, Tex261, TAAR8, Garem2, Kif26a, Mapk8ip3, Fgfbp3, Tmem25, Xaf1, Qrfpr,
Acly, Sipa1, Nmrk2, Smc1b, Bin1, Klhdc2, Mycbp2, Crybb3, Pxdn, Txn2, Pkn1, Areg, Lingo4, Txnrd2, Orc6, Gramd1a, Or51f1, Gpr62, Itpr3, Clvs2, P3h3, Dgkd, Mapt, Man1c1, Dido1,
Kif20b, KRTAP4-5, Slc2a8, Rabgap1l, Cers6, Glyctk, Evx2, Zfp276, Srd5a1, Smpd1, Serinc4, Greb1l, Pdpk1, Ube2z, Adh7, Cacna1e, Ccdc88c, Neil1, Trib2, Rmp64, C1d, Krtap11-1, Spaca1, Lrp5, Lhfpl3,
Ptgir, Gab3, Cyb5r2, Ephb2, Gabrd, Esco1, Birc5, Plbd1, Cadps2, Rnf213, Pdia2, Sstr5, Gldc, Als2, Tnfsf12, Siah2, Zcchc12, Paqr8, Nanos1, Ier5l, Pgrmc2, Ppp1r9b, Ddost, Gfi1, Ap1s1,
Utp25, Rufy4, Cst3, C1qtnf5, Hoatz, Fbxo8, Mien1, Hhip, Fbxo31, ZNF780A, Arhgdig, Ctsb, Nlgn2, Npff, Tmod2, Prss38, Taf9, Tsc22d4, Npw, Echdc3, Srpx, Dab2ip, Ptprcap, BUB1B-PAK6, Pdzrn3,
Kif13a, CYP4F2, Rgma, Stk32b, Saxo1, Alpl, Egf, Lpar6, Zp2, Opn3, Pbld1, Hgsnat, Astn2, Ext2, Eef1akmt4, Klhl10, Xkr8, Gmpr, Cep85l, Cenph, Epn3, Scai, Nr1h4, Fam217b, Ephb1,
Tjp1, Gfod1, Neurog1, Ccdc185, Ap3b1, Tinf2, Nmu, Lpar2, Hexb, Dag1, Csta1, Cdc5l, Asdurf, Cog3, Scel, Ep400, Qng1, Slc23a1, Cimip2b, Plpp6, Nlrp3, Card14, Iqck, Necab3, Cdk1,
Fancd2, Ces1g, Thsd7b, Irak1, Adgrf3, Cd93, Upp2, Kcnj12, Slc9a3, Fbp1, Tuba8, Rfx3, Chchd10, Exoc8, Spsb1, Fam222a, Mospd1, Krtap16-1, Tnip2, Arhgef7, Zfp654, Tanc2, Shroom3, Clstn1, Ackr1,
Mlip, Sox8, Hcrt, Nfs1, Inpp5j, Pdcd2, Gdf2, Got2, Ccdc137, Kcnk16, Inpp5e, Slc2a13, Avpr1a, Usp51, Cryga, Chchd7, S100a3, Boc, Irak3, Tmem120a, Kif23, Nkain1, Kcnmb3, Igfbp5, B3gnt9,
Hnf1a, Prmt7, Duox2, SPATA31F1, Tardbp, Enthd1, Sowahd, Nme2, Cspg4, Mvb12b, FAM236B, Tmem238, Rab27a, Ndufs6, Msmp, Padi4, Prkca, Smim7, Ccdc85c, C1galt1, Cdc23, Usf2, Plbd2, Trim63, Tmem132c,
Slc45a4, Glyat, Tmem205, Galr1, Zfp523, Uba5, Psat1, Itgb7, SPIN2B, Gpr155, Cd70, Fscn1, Foxo3, Adamtsl3, Msx1, Cemip2, Cdkn2d, Slc47a1, Jsrp1, Mlycd, Fadd, Bean1, Pnma8c, Mrps24, Gprin3,
Sec14l3, Paqr3, Ang, Nxf2, Chtf18, Fut1, Adamts18, Cdca3, Nhsl1, Osbpl8, Sepsecs, OR56B4, Mb21d2, Chchd4, Cdk13, Foxd2, Cdh15, Gabrp, Bax, KRTAP4-3, Itm2b, Cartpt, Ankrd55, Samtor, Man2b2,
Frat1, Slc27a1, Hspd1, Plxna1, Vav2, Ltb4r2, Slc38a1, Tspan32, Rock1, Tmem51, Emb, Ssmem1, Commd9, Marveld1, Slc25a37, Ppp1r17, Il15, Sstr2, Armc2, Hephl1, Hnmt, Cela3a, Dph2, Gprin1, Usp47,
Irx2, Myom3, Cort, Iqcf6, Rdh10, Pde7a, Pink1, Ppp1r3e, Ckb, Galnt15, N4bp2, Rbm20, Nppc, Dip2a, Taf4, Eya2, KRTAP13-3, Pdha2, Mpp2, Tor3a, Eif4ebp1, Pld2, Kif27, Soat2, Sirpb1a,
Cnih3, Arhgef5, Il6ra, Slc7a6os, Fbrs, Zcchc14, Gltp, Rassf3, Msgn1, P4ha1, Sorcs2, Apol7a, Nfkb1, Pank1, OR2T5, Or8b12, Nfkbia, Cep63, Prss41, Pcif1, Ihh, Rskr, Rora, Usp35, Dus2,
G6pc3, Acsl3, Zfp521, Trim67, Vac14, LY75-CD302, Gper1, Plek, Zcchc2, Sapcd1, DEFB119, Tmem161a, Lrig1, Mpp3, Apcdd1, Kidins220, Slc22a13, Exoc3l2, Egln1, Klk6, Rpap3, Pcbd2, Cyp2r1, Ca5a, Rtl5,
Bco1, Eif4ebp2, Slc22a23, Kctd11, Pikfyve, Pgls, Chst11, Agap3, Hsd3b7, Prkar2b, Cdcp1, Galk1, Swt1, Mesp1, Clasp1, Dctn1, Sco2, Ryr1, Eef1a2, L3mbtl4, ZNF34, Ubl4b, Samd5, Men1, Mall,
Ltk, Xkr4, Dse, Impact, Tekt5, Spmip7, Cdkl1, Acd, Unc79, Emx2, Spata17, Notch1, Ccdc171, Pitpnm1, Or4c12, Cd160, PRAMEF7, Slc40a1, Rspo2, Tmem43, Morn2, Neu2, Lrrc55, Gbp6, Ppp3r2,
Fmn2, Vwc2, Ptgds, Gspt1, Tmem121, MS4A6A, Msi1, Dnajc1, H1f5, Snrnp25, Amer1, Ca3, Rnf220, Glg1, Nostrin, Sertad3, Phc3, Bpifa3, Sez6l, Ccnq, Hpdl, Pcdh20, Usp38, Kdsr, Rnase1,
Scfd2, Mier1, MZT2B, Cgn, Golm2, Slc9a7, Traf3ip3, S100b, Rnf38, Aspdh, Sdf2l1, Dcaf12, Myo15b, Spryd3, Ubac1, Parp12, Cntnap4, Plekhh3, Ttc7, Rc3h1, Acadm, Pdzd4, Grk3, Zfp628, Zfp574,
Akirin1, Or10a3, Fam234a, Pck1, Abce1, Tmt1b, Ppp2r5b, Iqsec1, Dpcd, Ccl27a, Gpr37l1, Tnks2, Sema4f, Fbxl4, Tgfa, Bglap, Mpped2, Rbm3, Taf8, Nphs1, Wnt4, Faap100, Il10, Aff2, Rhov,
Atp6ap1, Soat1, H2ab2, OR4C45, Homer2, Dok7, Inhba, Efcab3, Plpp3, Plscr1, Dnah9, Cldn4, Ing1, Rhot2, Rgs11, Orc4, Psph, Plxnc1, Oosp1, Ltbr, Pwwp3a, Selenon, Bmp15, Klc3, Pde6c,
Lrrn2, Itih6, C1ql4, Tshz3, Slc23a3, P3r3urf, Nr0b2, Col4a1, Ttll3, Slc7a8, ISOC2, Blvrb, Snx9, Krtap3-3, Crot, Cyp24a1, Zc3h14, Alpk3, Tex13b, Ube2q1, Tor4a, Itgb8, VN1R5, Tmem125, Ncoa4,
Vps35, Gbx1, Syngap1, ZNF213, Ldlrad3, H2ac20, Slc18b1, Aqp11, Tubgcp2, C2cd2l, Fgfr3, Ncoa7, CSHL1, Tmem266, Syt12, Kctd8, Hsd17b11, Cd2ap, Aldh5a1, Reln, Mfap4, Crb3, Prss2, Zbtb45, Ano6,
Mrps34, Ptgis, Ccdc13, Jak3, Odf2, Tacr1, Ache, Prmt6, Tdrd3, Mycn, Zfp354c, Hook2, Tbrg1, Gstp1, Kcnma1, Ago1, H4C15, Atp9a, Podxl, Cntrob, Prrg3, Trim65, Id2, Cnpy3, Cldn20,
Phactr2, Sptlc2, Fgd6, Ctsa, Mmp19, Zfr, Nufip2, SPDYE21, Src, Vps4b, Map2k5, Nrcam, Hpn, Coro6, Fezf1, Ifna7, Ret, Tmem234, Dynll1, Scn4b, Sdhc, Nalcn, Frrs1l, Nudt19, Fam110d,
Sf3a3, Dhrs7, Gpr31, Dpp7, Dnai4, Gls2, Gbp5, Slc27a3, Acp4, Ptgfr, Epha1, Tatdn1, Prok2, Mxd1, Tnnc2, Pde10a, Mast3, Fcrlb, Dgat2, SLC60A2, Garem1, Rnd2, Or6b3, Epx, Slc25a2,
Dnaaf3, Ltbp4, Lrrc8b, Cd22, Mafg, St3gal3, Zbtb8a, Chml, KRTAP10-11, Auh, Nod1, Hrc, Oxtr, Actrt2, LY6S, Med12l, Spef1, SGO2, Sack1f, Il31ra, Ptgdr, Prlhr, DEFB115, Xtbd1, Ado,
Vtcn1, Cd5, Dscc1, Npc1, Rusf1, Zfp511, Mrpl14, Stk32a, H2bc13, Ajuba, Rspo3, Dis3l, Ywhaz, Urb1, Kank2, Tm7sf2, Foxp3, Plekhh2, Agrn, Sdc4, Crim1, Cenpm, Zfp280c, Sycp3, Prkx,
Zfpm2, Gde1, Klhl33, Nrg4, KRTAP5-11, Stil, Tonsl, Vstm2l, Vsig2, Vav3, Sidt1, Wee2, Arid5b, Nubp2, Wfdc8, Dipk2b, Scimp, Ribc2, Foxn4, Lefty1, Smarcd3, Ubr3, Thbd, Grsf1, Esyt1,
Sapcd2, Top1mt, Zfp575, Pde3b, Ascc2, Serpina9, Tmem200c, Ifnl2, Aifm2, Ubl5, Tmem164, Garin1b, Rasgef1c, Ddx56, Chpf, Tmem121b, CYP4F8, Msantd5, Rbbp7, Ggt5, Neurl2, Pfn2, Zfpm1, Clcn4, Spo11,
Garin4, Chst2, Samd15, Stk25, Gpr26, Asic2, Tram1, Gpatch8, Cdk7, Ipo4, Cracr2b, Tmem52, Ptpmt1, Bnip2, Rapgef3, Cltb, Slc6a20b, Slc35e3, Lrrc17, Nup188, Mpig6b, Otud3, Hspa12b, Fam89b, Ints6,
Pdha1, Wasl, Fbxw5, Tmem88, Kcnmb4, Trim26, Teddm1a, Scube2, Slc39a4, Zfp385a, Lin54, Adgra3, Otof, Pgap3, Ltc4s, Snapc4, Large1, Ccne1, CYP2J2, Abcb10, Galntl6, Prss22, Sct, Wdr13, Micall1,
Mrps26, Arhgap9, Cnksr3, Slc25a27, Ablim3, ALPP, Rdh16, Lrpprc, Snrnp40, Rasgef1b, Dlx6, Cdpf1, Cimap1c, Kcnq5, Lenep, Or8k3, Ercc5, Zbtb5, Corin, Cldn9, Rbm38, Tmem65, Kcnk4, Spag4, Nol6,
Mcf2, Aplp2, Tmem209, Pik3r3, Oas1b, Thy1, Lmbr1, Dlc1, SERHL2, Klhl34, Pdcd4, Spns1, Plp2, Polg2, Pou3f1, Itga5, Disp3, Gpr101, Nid2, Etnppl, Usp5, Rarres1, Dzip1, Sav1, Tmem117,
Mcl1, Bex4, Dusp12, Ift70b, Apol6, Pkp1, Setd1b, Rbp4, Pagr1a, KRTAP4-12, Asah1, Gdnf, Cyp8b1, Hus1b, Zfp740, Zbp1, Serpinb9, Hspe1, Sytl1, Caskin2, Galp, Noxo1, Eif5a2, Sv2b, Ndufaf8,
Magea10, Cox18, Tada2b, Slc46a2, Trim42, Tmem213, Ripk2, Nphp4, Ago4, Slirp, Slc38a8, Aktip, Ffar3, Gpr137c, Ppp3ca, Ctsz, Tincr, Megf11, Pabpc1l2b, Wrn, Ppp1r14a, SLC25A52, Pxmp2, Smarcd2, Fchsd1,
Brip1, Entrep2, SSX4B, Slc72a1, Fam20a, Lnpk, Ism2, Vstm5, L3hypdh, Fbxo3, Slc75a1, Ripk3, Proc, Ttll10, CYP3A5, Lmtk2, Atp2a1, Nalf2, Scarb1, Sox21, Nanp, Vamp5, Smoc2, Slc22a3, Mtif2,
Nudt1, Gbp2, Kcnq3, Dennd1b, Htatsf1, Hamp, Cinp, Extl1, Pde8b, Fgf16, Sema7a, Defa6, Polr2b, Rin1, Bad, Fbxl2, Nprl2, Sack1b, Adamts14, Bloc1s4, Shmt1, Gprin2, Rdh8, Vezt, Lcmt2,
Asb13, Whrn, Scaf1, Klf14, Ddx47, Crtac1, Timm8b, Ccnt1, Nfib, Tdrd6, Ptk7, Ap2s1, Mon2, Tmem278, PRR23B, Usp15, Polr2g, Rbp7, Mlec, Nrgn, Ccl19, Thrsp, Nhej1, Ccdc122, Morc1, Cyp2s1,
Zfp407, Scand1, Pex11b, Fzd9, Mllt3, Zfp319, Spmip11, Ncbp2, Ipmk, Clcnka, Prdm8, Myo18b, Rundc3b, Dram1, Dnaja4, Nova2, Sos1, Rilpl2, Bicra, Atp1b2, Commd2, Notum, Dbndd1, Spns3, Tmem119,
Stc1, LOC124905743, Sprtn, Spata25, Gsdma, Igfbp3, CLCA4, Vwa1, Efna4, Dnajc13, Ncf1, Snx25, P4hb, Tango2, Rhod, Rras, Dclk3, Tgfbr2, Man2a2, Dok6, Ankrd13d, Pard6a, Slc25a34, Eme2, Scrn1,
Agpat2, Cass4, Eif3i, Alkal2, F2rl1, Cacnb1, Txndc5, Cggbp1, Prom2, Cers1, Srgap2, Polr3k, Inf2, Mefv, Egfl8, Lrrc14b, Os9, Fbxo33, Dhrs9, Metap1, Wdr20, Mybpc3, Sc5d, Kdm7a, Cfap36,
Fam98c, Gpr180, Fnta, Col6a1, Hoxa4, Wnt9b, Zfp335, Afg1l, Mrpl48, OR5AC2, Wnt2b, Pierce1, Zswim6, C1ql1, Smg9, Stau1, Tbx4, Eif1ax, Prcc, Cxadr, Magohb, Krtap5-2, Purg, AU040320, Syt10,
Krtap29-1, Ccnt2, Duoxa2, Sh3glb1, Slc25a10, Smurf1, Angpt4, Fst, Lonp1, Slc12a5, Ppbp, Cabp7, Snai3, Celsr1, Qsox1, Nab1, Oxld1, Zzef1, Hdgfl1, Pnma8b, Rasl11b, Dolk, Nos1ap, Idh2, Gna11,
Sstr3, Ccnjl, Tmem198, Osbpl9, Nln, Dyrk1b, Ttc39b, Cdk5r2, Htr5a, Ndufs5, Sec13, Dtx1, Gna12, RNASET2, Kcnk7, Mcu, Agtrap, Mllt11, Ccdc142, Neo1, Gsdmc, Gjd3, Mad2l1bp, Ninl, Obscn,
Polr1f, Maz, Drd1, SLFN12L, Slc6a1, Fdps, Romo1, Fibcd1, S100a14, Cdo1, Cyp39a1, Elp6, Uhrf1, Hpse, Rpl18a, Asb16, Gfra4, Mrpl41, Cdk2ap1, Sgsm2, Ptp4a1, CCL21, Rmnd5a, Rhoa, Sltm,
Plk2, Gpcpd1, Fzd1, Socs6, Rap1gds1, Zic4, Xylt2, Usp28, Kcna6, Lrrc75a, Nelfb, Psmc2, Hsd3b1, Invs, Tnip1, Ccdc92b, Ttk, Cd8a, Pafah1b1, Cbfa2t3, Trex1, Pklr, Gdf5, Cpne2, Trarg1,
Akr1b10, Plaat5, Tpi1, Rce1, Ube4a, Fyco1, Nod2, Tirap, Actc1, Krt79, Ass1, Gpr63, Fam3a, Ust, Slc1a2, Phlda3, Efs, Atraid, Lta, Sbk1, Ppp1r3d, Snrnp70, Xrn2, Rnf224, Tbc1d16,
Map3k8, Mymx, Ptges2, Dnmt3b, Gpr135, Scaper, Ntn3, Ifit3, Slc16a9, Pemt, Hid1, Parm1, Dnajb1, Sap30, Adcy8, Igfbp7, Slc1a3, Xpo4, Snx24, Ddx6, Kcnip1, Stk4, Cnmd, Tas1r1, Ski,
Slc27a4, Plxna3, Ttr, OR4X2, Jakmip2, Irf2bp2, Nt5c3b, Obsl1, ZNF845, Cdx1, B4galnt4, Smarcd1, Slf2, Nol9, Ppl, Cnnm2, H2ac19, Ggct, Rd3, Noto, Tmtc1, Tceal6, Itfg1, Glis1, Gyg1,
Xkr6, Ankrd10, Tmcc1, Acaa1a, Mta1, Gtf2b, Pcdh10, FAM9B, Arv1, P4htm, Pelp1, Sumf1, Degs1, Adcy9, Timp2, Sgcd, Evc2, Acad11, Adrm1, Pfdn6, Ankrd2, Actg2, Smap2, Krt33a, Eddm13,
Inka1, Cnbd2, Fmod, Hand1, P2rx6, Trim23, Pi4ka, Dner, Rgs9bp, Ubl4a, Ndufb9, Bmp7, Krt17, Havcr1, Pfn3, Cep135, Sox5, Slc22a2, OR2AK2, Ampd3, Tfap2e, Ak1, Ch25h, Slc61a1, Fgf21,
Inhca, Sh3kbp1, Nptx1, Traf3, Med14, Trim11, Arfip1, Hpcal1, Htr3a, Zfp24, Cul9, Ptges3l, Gpr12, Kcng4, Faim, Comtd1, Gnptab, Plod2, Potefam1, Slc25a15, Sgsh, Fam171a2, Uxt, Nnt, Phactr1,
Lin28a, Tpm2, Gabbr2, Opn1sw, Cxcl10, Klrb1, Calm2, Card19, Zdhhc9, Dipk2a, Rnaseh1, Nudt11, Tmem98, Mcrs1, Slc12a3, Pold4, Srms, Unc13d, Trmt1l, Eif4e3, Sim1, Chd6, Ccl28, Atp2b4, PWWP4,
Slc26a11, Or10ad1, Rimbp2, Tmed4, Satb1, Cog6, Grep1, Dcst2, Nodal, Gpx4, Klhl32, Prl, Adcyap1, Brwd1, Tmem131l, Trmt10c, Map3k10, Brcc3, Clu, ZNF23, Cdh22, Sh3d19, Skil, OR14C36, Gatad2a,
Ints8, Mc1r, Styx, TAS2R14, SMIM10L2B, Ufl1, Fpr2, Tmem158, Nop2, Pyy, Chd1l, Rxfp4, Ucn, Myo5a, Zfp800, Gpr146, ZNF429, Shmt2, Rprml, STEAP1B, Mmp25, Nagk, Iffo1, Synm, Tgm5,
Samd11, Rrad, Dnajc2, Dgki, Ccdc192, Trim15, Trpt1, Tfap4, Pidd1, Anks6, OR4A16, FAM209B, Gps1, Six5, Vsx1, Sh2d3c, Kyat1, Igf2r, Tmt1a, Niban2, Il22, Calhm1, Atat1, Nudt12, Mt3,
Stk10, Plxdc1, Fa2h, Strip1, Efna3, DNAH7, Acadl, Abcb6, Kifbp, Dcaf12l2, Cd55, Trim36, Gnpda1, Herc6, Ghdc, Dync1li2, Rabac1, Spcs3, Tmem231, Gdf15, Eno1, Gfer, Mrps14, Mri1, Chac1,
Naaa, CYP21A2, Tm2d2, Pde11a, Dnm1l, Vwa7, Vcpkmt, Grik5, Rprd2, Tff2, Frmpd1, Lrrc38, Nfam1, Taf3, Mtus1, Cc2d1b, Dll3, Cpeb2, Dsc3, Mfng, Eif3a
